# pyrimidine-containing compound salvage

Organism: Aspergillus nidulans FGSC A4
Source: Gene Ontology annotations
Aspect: biological process
Evidence codes: IBA biological aspect of ancestor; IEA electronic annotation

Any process that generates a pyrimidine-containing compound, a nucleobase, nucleoside, nucleotide or nucleic acid that contains a pyrimidine base, from derivatives of them without de novo synthesis.

Genes annotated directly (3):
- ANIA_00474 (uracil phosphoribosyltransferase): involved in, IEA
- ANIA_07502 (uridine kinase family protein): involved in, IBA; IEA
- ANIA_08869 (uracil phosphoribosyltransferase): involved in, IEA

Identifier: GO:0008655
Parent terms: is a metabolic compound salvage; is a pyrimidine-containing compound biosynthetic process
Child terms with annotated genes: pyrimidine nucleotide salvage (1)
